Organism: Homo sapiens
Source: miRecords validated targets

Validated targets (3):
- E2F1 (E2F transcription factor 1): PMID 18328430
- VEGFA (vascular endothelial growth factor A): PMID 18320040
- CDKN1A (cyclin dependent kinase inhibitor 1A): PMID 18328430, 18212054

microRNA: miR-106b
